Organism: Homo sapiens
Source: ChEA3 tissue library, lymphatic
Content: genes co-expressed with the factor in samples of this tissue

Co-expressed genes (300):
CDHR5, SLC20A2, INHBE, HSD3B7, WNT4, TPSP2, CTD-2139B15.1, AKR1C1, SYPL2, CTD-2005D20.1, RPRML, LEFTY1, CA12, AMN, CCDC177, PRR23D2, METRN, TMEM278, GPX2, HPD, SERPINA1, C4A, CGREF1, SLC22A12, PRR23D1,
TGM3, SLC28A1, IL1RAPL2, TMEM151A, PCSK1, AC084121.17, LCN1, HSD17B6, SLC5A6, GCNT1P4, CPLX2, SP5, SERPINA3, LBP, SCARB1, CDIPT, VTN, RDH12, INHBC, TMT1B, TMEM176A, APOE, ARTN, FBXO2, GCGR,
MGST1, DEFB1, SLC22A11, PHLDA3, APOA4, PALM3, TPBGL, ADAMTS10, ANKRD65, PLA2G12B, SLC25A42, DYDC2, SEZ6L2, SDC1, LIPC, GRIA3, QPRT, RTKN, APOB, C4B, PLA2G2A, HP, CCND2P1, EEF1A2, C5,
C2orf72, CREB3L3, CD99L2, FGB, TGFBR3L, DNER, RAP2CP1, VWA1, CPN1, ADH6, CHRD, ALDH8A1, AKR1C3, C4BPA, PAEP, NOX1, ITIH2, FGA, RP11-959F10.6, SEPHS2, RHOV, GREM2, PC, HNF1A, RAMP1,
RP11-549B18.3, FGG, GC, FOXA2, SERPINA10, ABCG8, C9, MYH4, APCS, MYBPHL, SLC67A1-AS, MBL2, CPS1, NUCB1, VASN, ACMSD, SLC16A14, MSRB1, PROC, CYP4F12, KHK, FNDC4, GPT, TMEM205, CFHR1,
APOC1, DEFB105A, PREB, DECR2, C8B, SLC27A2, PGBD5, CDO1, CIMIP2C, FAM20C, CRPP1, NAPRT, CYS1, CYP2E1, TMPRSS9, ABCC6, ALDH4A1, SERPINA6, RBP1, ZNF511-PRAP1, KCNF1, CYP4F2, ANGPTL4, SLC7A9, SDS,
ACSM1, ANXA9, CDHR2, HKDC1, SHROOM1, SALL1, FGFR4, BHMT2, SDSL, ENTPD2, ABCC6P2, AC009014.3, EFNA2, MST1, STARD10, TF, DIO3, AKR1C2, SLC2A10, HABP2, UGT2B4, SLCO1B1, ASL, TRIM55, PKDCC,
HPX, SPR, PAH, UGT1A6, SDCBP2, ERICH5, KRTAP5-6, HGH1, ACNATP, SORCS2, ABCC3, CPN2, SLC13A5, ASPG, COLEC11, FURIN, SMPX, FBXO17, CLRN3, CTB-96E2.2, GJB1, SLC16A11, BPIFB2, HMGA1P5, NGEF,
CAMSAP3, SERPINF2, ABCC2, ITIH3, PRKACA, GNG4, SPTSSA, CFB, MMP15, RHOD, TMEM9, ITIH4, LRG1, C10orf90, CRP, PTCHD3P2, HJV, RP11-736N17.9, SERPING1, APOA2, BX842568.1, MFSD2A, SMIM12P1, SSBP3, CLDN2,
CYP2C18, CYP4F11, CFI, PRAP1, GPR137, RETSAT, THY1, HAO1, DUSP9, KLHDC7A, FAHD1, CLDN14, RP4-608O15.3, CES1, RP11-740C1.2, ABCC6P1, RND1, NR1H4, NNMT, CBS, UGT3A1, TMEM132E, SMOC1, HSPB6, APLP1,
PDE1C, PCK1, ENTPD8, CYP4F3, F8A3, GFUS, HOGA1, C1S, HACL2, DNAJC22, ACY1, MROH6, MLF2, HS6ST1, FH, DCDC2, AGXT, ARG1, F5, MYH14, MRPS34, ISOC2, C8A, TMEM163, HGD,
GBP7, C8orf82, PGLYRP2, GLMP, HYAL1, SLC1A1, EPS8L2, LRP3, SFXN5, TRIM8, MAT1A, ASAP3, RIPPLY1, RP11-350E12.4, PPP1R16A, LRRC73, TMEM176B, CPXCR1, DHODH, FAM174C, RILP, CA5A, OR10J6P, HMGCL, LRRC26

Transcription factor: FOXS1 (forkhead box S1)
